Cecum
Rattus norvegicus, miEAA, Published expressed tissue mature

microRNAs (271):
rno-let-7a-1-3p, rno-let-7a-5p, rno-let-7b, rno-let-7b-3p, rno-let-7c-5p, rno-let-7d, rno-let-7d-3p, rno-let-7e, rno-let-7f-5p, rno-let-7i, rno-miR-1-3p, rno-miR-1-5p, rno-miR-100-5p, rno-miR-101a-3p, rno-miR-101b-3p, rno-miR-103-3p, rno-miR-106b-5p, rno-miR-107-3p, rno-miR-10a-3p, rno-miR-10a-5p, rno-miR-10b-3p, rno-miR-10b-5p, rno-miR-1188-3p, rno-miR-1224, rno-miR-1249,
rno-miR-125a-3p, rno-miR-125a-5p, rno-miR-125b-5p, rno-miR-126a-3p, rno-miR-126a-5p, rno-miR-127-3p, rno-miR-128-3p, rno-miR-129-1-3p, rno-miR-130a-3p, rno-miR-130b-3p, rno-miR-130b-5p, rno-miR-132-3p, rno-miR-133b-3p, rno-miR-133c, rno-miR-134-5p, rno-miR-136-5p, rno-miR-137-3p, rno-miR-138-5p, rno-miR-139-3p, rno-miR-139-5p, rno-miR-140-3p, rno-miR-140-5p, rno-miR-141-3p, rno-miR-142-3p, rno-miR-142-5p,
rno-miR-143-3p, rno-miR-143-5p, rno-miR-145-5p, rno-miR-146a-5p, rno-miR-146b-5p, rno-miR-147, rno-miR-148b-3p, rno-miR-150-3p, rno-miR-150-5p, rno-miR-151-5p, rno-miR-152-3p, rno-miR-154-5p, rno-miR-15b-3p, rno-miR-15b-5p, rno-miR-16-5p, rno-miR-17-1-3p, rno-miR-17-5p, rno-miR-181a-1-3p, rno-miR-181a-5p, rno-miR-181b-5p, rno-miR-181c-5p, rno-miR-181d-5p, rno-miR-182, rno-miR-183-5p, rno-miR-184,
rno-miR-185-5p, rno-miR-186-5p, rno-miR-188-5p, rno-miR-18a-5p, rno-miR-190a-5p, rno-miR-191a-3p, rno-miR-192-3p, rno-miR-192-5p, rno-miR-193a-3p, rno-miR-193a-5p, rno-miR-194-3p, rno-miR-194-5p, rno-miR-1949, rno-miR-195-5p, rno-miR-196a-5p, rno-miR-196b-5p, rno-miR-196c-3p, rno-miR-196c-5p, rno-miR-199a-3p, rno-miR-199a-5p, rno-miR-19a-3p, rno-miR-19b-3p, rno-miR-200a-3p, rno-miR-200a-5p, rno-miR-200b-3p,
rno-miR-200b-5p, rno-miR-200c-3p, rno-miR-202-3p, rno-miR-203a-3p, rno-miR-204-5p, rno-miR-205, rno-miR-20a-3p, rno-miR-20a-5p, rno-miR-20b-5p, rno-miR-21-3p, rno-miR-21-5p, rno-miR-210-3p, rno-miR-211-3p, rno-miR-212-3p, rno-miR-214-3p, rno-miR-215, rno-miR-218a-5p, rno-miR-219a-5p, rno-miR-22-3p, rno-miR-22-5p, rno-miR-221-3p, rno-miR-222-3p, rno-miR-223-3p, rno-miR-23a-3p, rno-miR-23a-5p,
rno-miR-23b-3p, rno-miR-24-2-5p, rno-miR-24-3p, rno-miR-25-3p, rno-miR-26a-5p, rno-miR-26b-5p, rno-miR-27a-3p, rno-miR-27b-3p, rno-miR-28-5p, rno-miR-290, rno-miR-292-5p, rno-miR-296-5p, rno-miR-298-5p, rno-miR-2985, rno-miR-29a-3p, rno-miR-29a-5p, rno-miR-29b-3p, rno-miR-29c-3p, rno-miR-29c-5p, rno-miR-300-3p, rno-miR-301a-3p, rno-miR-301b-3p, rno-miR-3085, rno-miR-30a-3p, rno-miR-30a-5p,
rno-miR-30b-3p, rno-miR-30b-5p, rno-miR-30c-1-3p, rno-miR-30c-2-3p, rno-miR-30c-5p, rno-miR-30d-3p, rno-miR-30d-5p, rno-miR-30e-3p, rno-miR-30e-5p, rno-miR-31a-3p, rno-miR-31a-5p, rno-miR-32-5p, rno-miR-320-3p, rno-miR-322-5p, rno-miR-324-3p, rno-miR-324-5p, rno-miR-326-3p, rno-miR-327, rno-miR-328a-3p, rno-miR-328a-5p, rno-miR-33-5p, rno-miR-331-3p, rno-miR-331-5p, rno-miR-335, rno-miR-338-3p,
rno-miR-340-3p, rno-miR-340-5p, rno-miR-341, rno-miR-342-3p, rno-miR-342-5p, rno-miR-345-3p, rno-miR-345-5p, rno-miR-347, rno-miR-34a-5p, rno-miR-34b-5p, rno-miR-34c-5p, rno-miR-351-3p, rno-miR-352, rno-miR-3544, rno-miR-3547, rno-miR-3549, rno-miR-3557-3p, rno-miR-3558-3p, rno-miR-3559-5p, rno-miR-3562, rno-miR-3564, rno-miR-3573-3p, rno-miR-3584-5p, rno-miR-3588, rno-miR-3593-3p,
rno-miR-361-5p, rno-miR-362-3p, rno-miR-362-5p, rno-miR-363-3p, rno-miR-365-3p, rno-miR-369-5p, rno-miR-370-3p, rno-miR-374-5p, rno-miR-375-3p, rno-miR-376a-3p, rno-miR-376c-3p, rno-miR-378a-3p, rno-miR-378a-5p, rno-miR-409a-3p, rno-miR-421-3p, rno-miR-423-5p, rno-miR-425-5p, rno-miR-429, rno-miR-449a-5p, rno-miR-450a-5p, rno-miR-451-5p, rno-miR-455-3p, rno-miR-455-5p, rno-miR-466b-2-3p, rno-miR-466b-3p,
rno-miR-466b-5p, rno-miR-483-3p, rno-miR-483-5p, rno-miR-484, rno-miR-490-3p, rno-miR-490-5p, rno-miR-494-3p, rno-miR-497-5p, rno-miR-499-5p, rno-miR-500-3p, rno-miR-505-3p, rno-miR-505-5p, rno-miR-511-3p, rno-miR-532-3p, rno-miR-532-5p, rno-miR-542-3p, rno-miR-582-3p, rno-miR-582-5p, rno-miR-598-3p, rno-miR-652-3p, rno-miR-652-5p, rno-miR-664-1-5p, rno-miR-664-2-5p, rno-miR-664-3p, rno-miR-666-5p,
rno-miR-667-3p, rno-miR-672-5p, rno-miR-674-3p, rno-miR-678, rno-miR-702-3p, rno-miR-760-3p, rno-miR-770-3p, rno-miR-7a-1-3p, rno-miR-7a-5p, rno-miR-7b, rno-miR-872-5p, rno-miR-874-3p, rno-miR-877, rno-miR-92a-3p, rno-miR-92b-3p, rno-miR-93-5p, rno-miR-96-5p, rno-miR-98-5p, rno-miR-99a-5p, rno-miR-99b-3p, rno-miR-99b-5p
